# Coronary Disease

Organism: Homo sapiens
Source: Harmonizome dataset CTD Gene-Disease Associations
Set type: disease
Association: gene-disease associations by manual literature curation
Measurement: association by literature curation

An artery disease that is characterized by plaque building up along the inner walls of the arteries of the heart resulting in a narrowing of the arteries and a reduced blood supply to the cardiac muscles. (Human Disease Ontology, DOID_3393)

Genes (350):
PON1, MACO1, APOB, CHDS8, CHDS9, CHDS1, CHDS2, CHDS3, ACE, APOE, PLAU, ESR2, ABCG5, VKORC1, PLA2G7, DNAH11, CX3CR1, MTHFR, CD36, LDLR, CHDS4, LPA, CCL2, TNF, NOS3,
IL6, CASP3, LEP, IL1B, AGT, TGFB1, MAPK3, AKT1, NOS2, FOS, MAPK1, ABCA1, HMOX1, CAT, RELA, BAX, CYP3A4, REN, VCAM1, VEGFA, MMP9, APOA1, PPARA, BCL2, SOD2,
ABCB1, EDN1, BDNF, ALB, PTGS2, PPARG, CRP, COL1A1, CYP2C9, MMP2, SERPINE1, STAT3, CASP9, JUN, NFKB1, CCND1, CYP1A1, NPPA, TFRC, TP53, ADRB1, ADIPOQ, ICAM1, TNFSF10, IFNG,
FAS, CDKN1A, CCL3, SOCS3, NCF1, CASP8, ABCB11, EGFR, PCNA, GFAP, LPL, EGR1, SPP1, IL2, APOC3, CD40LG, IGF1, CXCL8, HMGCR, DDIT3, SOD1, NFKBIA, HSPA5, ADORA1, VIM,
FGF2, INS, SREBF1, SCD, MAPK8, THBS1, TNFRSF1A, CYP2D6, OLR1, NOX4, F7, F3, CYP1A2, CYP2E1, CLU, CAV1, SCARB1, PECAM1, SELP, STAR, IL1A, F2, MYC, CYBA, CYBB,
HSPD1, MYH7, ANGPTL4, CDK2, IL4, FN1, MMP1, CFTR, JUNB, IL18, CYCS, CCL5, LEPR, MCL1, CEBPB, PPARGC1A, CYP2C8, FDFT1, CXCL1, DGAT2, GAL, HSPB1, IL10, GSTP1, CD40,
PENK, ADRB2, RHOA, RAC1, NPPB, NFE2L2, GH1, IL12B, ATF3, NOX1, CCN2, IL1RN, APP, PLAT, CYP1B1, GSN, TFPI, SGK1, NR1H3, FASLG, GSK3B, YWHAE, KCNH2, BCL2L1, CPT1A,
CD14, TIMP1, CD44, IGF1R, MMP3, CDK4, BIRC5, CASP7, TH, FASN, HSP90AA1, CXCL10, CCL7, RETN, EDNRA, ACTA2, NOS1, CCNA2, PDGFB, CYP2B6, NR4A1, RAF1, IGFBP3, CAPN2, GSR,
RB1, GPX2, ABCG1, CALCA, GSTM1, GADD45B, BCL2L11, CYP3A5, CREB1, ABCC1, GAPDH, CDK1, TRAF2, EDNRB, TLR4, TGFB2, ARRB2, ANXA3, GJA1, CETP, SNCA, NEFH, TSHB, MPO, KLF4,
CXCR4, SAA1, XBP1, IL12A, CDC6, NR1I2, KRAS, GSTM3, MAPT, ATF4, MDM2, ACTB, AURKA, HSPA1A, SREBF2, FABP4, CDKN1B, OXT, CTSD, LHB, NR3C1, CASP4, AGTR1, CASP1, MAPK9,
ABCC2, ABCC4, S100A9, GCLM, AGER, KIF23, KCND2, KDR, NQO1, SIRT1, MTOR, BIRC3, CYC1, CASP6, NFE2L1, PPBP, ANXA2, PTK2, BBC3, MMP7, GPX1, CYP11A1, GATA3, H2AX, G6PD,
ABCC3, DDB2, CCND3, GSTO1, ACOX1, CAMK2A, BUB1, CTNNB1, COL3A1, SCNN1A, CX3CL1, PTP4A1, CHEK2, CXCL9, ATP5F1B, VDR, IRF9, SELE, AREG, SAA3P, CAMK4, RAB31, SLC22A5, TNC, CXCL5,
CD24, DUSP1, FPR1, DCX, APOC1, CTSB, LCN2, HMGCS1, BECN1, ACHE, GUCY1B1, C3, MSR1, ARG2, DHCR7, TIMP2, CCNB1, LMNA, EIF2AK3, SLC22A1, RPS6KB1, GPX4, HSPE1, EEF2, MVP,
IDI1, PRL, PNP, TACC3, F2R, CP, NR1I3, GNAS, AQP3, IL13, DRD2, TXNRD1, PPP1R12A, SOD3, BMP2, ALAD, KCNE2, ACACB, RPL6, FOXO3, CEBPA, EGR2, MAPK14, GADD45G, HIF1A

Link: http://ctdbase.org/detail.go?type=disease&acc=MESH:D003327
